Organism: Mus musculus
Source: miEAA, miRTarBase mature

microRNAs (1):
- mmu-let-7b-5p

microRNA set: Abcc5
